GO term: multimeric ribonuclease P complex
Species: Danio rerio
Database: Gene Ontology annotations
Description: A ribonuclease P complex that generally contains a single RNA molecule and several protein molecules. Examples of this complex are found in Archaeal species.
Identifier: GO:0030681
Synonyms: multimeric RNase P complex
Parent terms: is a ribonuclease P complex
Child terms with annotated genes: nucleolar ribonuclease P complex (3)
Aspect: cellular component
Evidence codes: IBA biological aspect of ancestor; IEA electronic annotation; ISS sequence or structural similarity

Genes annotated directly (2):
- pop5 (POP5 homolog, ribonuclease P/MRP subunit): part of, ISS; IEA
- rpp38 (ribonuclease P/MRP 38 subunit): part of, IBA

Further genes annotated to more specific terms (1):
pop1
